Organism: Mus musculus
Source: TFLink, small-scale evidence

Targets (1):
- Pttg1ip (pituitary tumor-transforming 1 interacting protein): inferred by curator [TRRUST]; PMID 29087512, 15886233

Transcription factor: Pttg1 (pituitary tumor-transforming gene 1)
